# developmental and epileptic encephalopathy 36

Organism: Homo sapiens
Source: Rat Genome Database disease ontology annotations
Evidence codes: IAGP association of genotype and phenotype

A developmental and epileptic encephalopathy characterized by X-linked dominant inheritance of infantile onset of seizures, delayed psychomotor development and in some patients dysmorphic features that has material basis in heterozygous mutation in the ALG13 gene on chromosome Xq23.

Genes annotated directly (2):
- ALG10 (ALG10 alpha-1,2-glucosyltransferase): IAGP from ClinVar PMID:25741868
- ALG13 (ALG13 UDP-N-acetylglucosaminyltransferase subunit): IAGP from ClinVar; IAGP from OMIM; IAGP from ClinVar PMID:16199547; 10 more

Identifier: DOID:0080470
Synonyms: ALG13-RELATED CONDITION; DEE36; early infantile epileptic encephalopathy 36; EIEE36
Parent terms: is a congenital disorder of glycosylation type I; is a early infantile epileptic encephalopathy; is a X-linked dominant disease; is a developmental and epileptic encephalopathy
